# newborn respiratory distress syndrome

Organism: Rattus norvegicus
Source: Alliance of Genome Resources disease annotations
Evidence codes: IEA electronic annotation; IEP expression pattern

A respiratory failure that is characterized by deficiency of the surfactant coating the inner surface of the lungs, by failure of the lungs to expand and contract properly during breathing with resulting collapse, and by the accumulation of a protein-containing film lining the alveoli and their ducts.

Associated genes (20):
- Abca3 (ATP binding cassette subfamily A member 3): implicated via orthology, IEA based on ABCA3 (Hsa)
- Adcy9 (adenylate cyclase 9): implicated via orthology, IEA based on ADCY9 (Hsa)
- Cat (catalase): implicated via orthology, IEA based on CAT (Hsa)
- Epas1 (endothelial PAS domain protein 1): implicated via orthology, IEA based on Epas1 (Mmu)
- Erf (Ets2 repressor factor): implicated via orthology, IEA based on ERF (Hsa)
- Hmox1 (heme oxygenase 1): marker via orthology, IEA based on HMOX1 (Hsa)
- Icam1 (intercellular adhesion molecule 1): marker, IEP PMID:19837405
- Lpcat1 (lysophosphatidylcholine acyltransferase 1): implicated via orthology, IEA based on LPCAT1 (Hsa)
- Mbl2 (mannose binding lectin 2): marker via orthology, IEA based on MBL2 (Hsa)
- Ndst1 (N-deacetylase and N-sulfotransferase 1): implicated via orthology, IEA based on Ndst1 (Mmu)
- Nkx2-1 (NK2 homeobox 1): implicated via orthology, IEA based on NKX2-1 (Hsa)
- Npsr1 (neuropeptide S receptor 1): implicated via orthology, IEA based on NPSR1 (Hsa)
- Scnn1a (sodium channel epithelial 1 subunit alpha): implicated via orthology, IEA based on SCNN1A (Hsa)
- Scnn1b (sodium channel epithelial 1 subunit beta): marker via orthology, IEA based on SCNN1B (Hsa)
- Sftpa1 (surfactant protein A1): marker, IEP PMID:11504697 | implicated via orthology, IEA based on SFTPA1 (Hsa); IEA based on SFTPA2 (Hsa)
- Sftpb (surfactant protein B): implicated via orthology, IEA based on SFTPB (Hsa) | marker, IEP PMID:11504697
- Sftpc (surfactant protein C): marker via orthology, IEA based on SFTPC (Hsa) | marker, IEP PMID:11504697
- Sftpd (surfactant protein D): marker, IEP PMID:11504697 | implicated via orthology, IEA based on SFTPD (Hsa)
- Sod1 (superoxide dismutase 1): implicated via orthology, IEA based on SOD1 (Hsa)
- Vegfa (vascular endothelial growth factor A): implicated via orthology, IEA based on Vegfa (Mmu)

Further genes annotated to more specific terms (2):
- Ighmbp2 (immunoglobulin mu DNA binding protein 2)
- Col2a1 (collagen type II alpha 1 chain)

Identifier: DOID:12716
Synonyms: NEONATAL RESPIRATORY DISTRESS; Neonatal Respiratory Distress Syndrome; pulmonary hypoperfusion syndrome of newborn; respiratory distress syndrome of newborn
Parent terms: is a respiratory failure; is a lung disease; is a Premature Infant Diseases
Child terms with annotated genes: autosomal recessive distal hereditary motor neuronopathy 1 (1); Hyaline Membrane Disease (1)
